GO term: response to ultrasound
Species: Canis lupus familiaris
Database: Gene Ontology annotations
Description: Any process that results in a change in state or activity of a cell or an organism (in terms of movement, secretion, enzyme production, gene expression, etc.) as a result of an ultrasonic stimulus.
Identifier: GO:1990478
Parent terms: is a response to mechanical stimulus
Aspect: biological process
Evidence codes: IEA electronic annotation

Genes annotated directly (1):
- KCNK4 (potassium two pore domain channel subfamily K member 4): involved in, IEA
